V$ARP1 01
Homo sapiens, Enrichr library Genome Browser PWMs

Set type: genes with a predicted binding motif of a transcription factor near the promoter
Resource: http://hgdownload.cse.ucsc.edu/goldenPath/hg18/database/

Genes (168):
ZHX2, ZBTB20, ZNF532, ARR3, FCHSD2, NLK, TRERF1, CRYGC, EMP1, TMIGD1, MIR9-1HG, RIN1, C1orf116, C19orf73, RUNX1T1, TSSK4, DBP, DLX5, HOXD4, TXNDC12, RASIP1, TMEM255A, CYP2E1, CHD2, MAB21L2,
KLHL28, ZNF644, HTR1B, ZNF205, GATA1, NR5A2, APOM, OMD, TREML2, HOXA1, C1orf21, KIRREL2, NXPH1, SLITRK6, IL11RA, ACF, FLJ34588, POLD4, CACNA1G, FLJ37266, PLK3, NFE2, C1QTNF5, BMP5, TMEM164,
AGFG2, PDGFB, ZNF711, SLC12A5, CFL2, SKIL, NR6A1, ALDOA, PMF1, FBXL20, TRAF4, TGIF2, CCDC6, PKP3, TOGARAM1, LOC283849, SERPINC1, NKAIN3, DLX1, CTLA4, ESRRG, RBBP6, FLJ44313, MIR22HG, CASK,
MED8, JADE1, PROP1, ARL4C, MORF4, KIF13A, RIPOR2, MARCKSL1, TRIM69, CAMKV, CDK5R1, SIPA1, MYL1, AQP7, IL21, PITPNC1, POMP, CCN2, ARHGEF15, ATP2C1, FOXP2, C1QTNF7, LINC01138, SLC7A8, STAR,
MYOCD, IRAK1, PDZRN4, NALF2, POU3F4, CFI, RNF34, CDC37L1, ACKR3, MRPS18B, CELF3, LOC149469, PIK3CG, MNAT1, SLC25A35, ZFX, LZTS3, LTBP3, SLITRK1, ZFHX3, PPM1E, MMP28, SPARC, ENSA, TGFB3,
COL16A1, ADGRA2, CDX1, RRAGD, CPNE1, PPFIA3, MIDEAS, FCHSD1, HPCA, ELF4, LOC57149, HSPB8, DNAJC5B, GPR3, TMEM256, SMARCC2, FGF20, WDR81, PARP16, BAHD1, HAPLN1, ATF7IP, LOC93343, SORBS1, AZIN1,
B3GALT2, AP1B1, GLI1, OTX2, RALY, CLDN15, E2F4, MLLT6, HOXA3, RUNX3, DMD, HEPACAM, ASB12, TMEM150A, ZSWIM8, JPH1, NFIX, NDST2
